Organism: Canis lupus familiaris
Source: Gene Ontology annotations
Aspect: biological process
Evidence codes: IBA biological aspect of ancestor; IEA electronic annotation

Genes annotated directly (2):
- CD6 (CD6 molecule): involved in, IEA
- PRF1 (perforin 1): involved in, IBA; IEA

GO term: immunological synapse formation
The formation of an area of close contact between a lymphocyte (T-, B-, or natural killer cell) and a target cell through the clustering of particular signaling and adhesion molecules and their associated membrane rafts on both the lymphocyte and target cell, which facilitates activation of the lymphocyte, transfer of membrane from the target cell to the lymphocyte, and in some situations killing of the target cell through release of secretory granules and/or death-pathway ligand-receptor interaction.
Identifier: GO:0001771
Synonyms: formation of immunological synapse
Parent terms: is a cell-cell recognition; part of lymphocyte activation
